Organism: Saccharomyces cerevisiae S288C
Source: Gene Ontology annotations
Aspect: biological process
Evidence codes: IBA biological aspect of ancestor; IGI genetic interaction; IMP mutant phenotype

Genes annotated directly (3):
- HUT1 (UDP-galactose transporter HUT1): involved in, IGI with YMD8 PMID:18693752; IMP PMID:18693752
- YEA4 (Yea4p): involved in, IGI with YMD8 PMID:18693752; IMP PMID:18693752
- YMD8 (Ymd8p): involved in, IMP PMID:18693752; IBA

GO term: UDP-glucose transmembrane transport
The process in which UDP-glucose is transported across a membrane.
Identifier: GO:0015786
Parent terms: is a pyrimidine nucleotide-sugar transmembrane transport
